Organism: Mus musculus
Source: Alliance of Genome Resources curated wild-type expression
Aspect: anatomical structure

Genes expressed here (39):
- Cav1 (caveolin 1, caveolae protein): (TS28, immunohistochemistry) PMID:29379878; (TS27, immunohistochemistry) PMID:29379878
- Gadd45a (growth arrest and DNA-damage-inducible 45 alpha): (TS28, RNA in situ) PMID:25450958; (TS27, RNA in situ) PMID:25450958
- Bcl11b (B cell leukemia/lymphoma 11B): (TS27, immunohistochemistry) PMID:29379878
- Ntn4 (netrin 4): (TS28, RNA in situ) PMID:21216843
- Gadd45b (growth arrest and DNA-damage-inducible 45 beta): (TS28, RNA in situ) PMID:25450958; (TS27, RNA in situ) PMID:25450958
- Sema6a (sema domain, transmembrane domain (TM), and cytoplasmic domain, (semaphorin) 6A): (TS28, RNA in situ) PMID:19063725
- Erbb4 (erb-b2 receptor tyrosine kinase 4): (TS28, RNA in situ) PMID:25071457
- Lsamp (limbic system-associated membrane protein): (TS28, RNA in situ) PMID:24633737; (TS28, knock-in reporter) PMID:24633737
- Elmo1 (engulfment and cell motility 1): (TS28, RNA in situ) PMID:31521773
- Unc5d (unc-5 netrin receptor D): (TS28, RNA in situ) PMID:21216843
- Olig2 (oligodendrocyte transcription factor 2): (TS27, immunohistochemistry) PMID:32913108
- Arc (activity regulated cytoskeletal-associated protein): (TS28, RNA in situ) PMID:25450958; (TS27, RNA in situ) PMID:25450958
- Elmo2 (engulfment and cell motility 2): (TS28, RNA in situ) PMID:31521773
- Rtn4 (reticulon 4): (TS28, immunohistochemistry) PMID:22860215
- Sin3a (SIN3 transcription regulator family member A): (TS28, RT-PCR) PMID:27399968; (TS28, RNA in situ) PMID:27399968
- Gpr50 (G-protein-coupled receptor 50): (TS28, immunohistochemistry) PMID:22860215
- Sst (somatostatin): (TS28, immunohistochemistry) PMID:34838304
- Usp8 (ubiquitin specific peptidase 8): (TS27, immunohistochemistry) PMID:20633544
- Epop (elongin BC and polycomb repressive complex 2 associated protein): (TS28, RNA in situ) PMID:23180766
- Pvalb (parvalbumin): (TS28, immunohistochemistry) PMID:34838304
- Elmo3 (engulfment and cell motility 3): (TS28, RNA in situ) PMID:31521773
- Bhlhe22 (basic helix-loop-helix family, member e22): (TS28, immunohistochemistry) PMID:29379878
- Lncenc1 (long non-coding RNA, embryonic stem cells expressed 1): (TS28, knock-in reporter) PMID:26034286
- Cntn5 (contactin 5): (TS28, immunohistochemistry) PMID:28346043; (TS28, RNA in situ) PMID:28346043
- Pdgfra (platelet derived growth factor receptor, alpha polypeptide): (TS27, immunohistochemistry) PMID:32913108
- Rora (RAR-related orphan receptor alpha): (TS27, RNA in situ) PMID:12966220
- Gfap (glial fibrillary acidic protein): (TS28, immunohistochemistry) PMID:23180766
- Gadd45g (growth arrest and DNA-damage-inducible 45 gamma): (TS28, RNA in situ) PMID:25450958; (TS27, RNA in situ) PMID:25450958
- Epha5 (Eph receptor A5): (TS28, knock-in reporter) PMID:19326470; (TS27, knock-in reporter) PMID:19326470
- Fabp7 (fatty acid binding protein 7, brain): (TS28, immunohistochemistry) PMID:23180766
- Plxna2 (plexin A2): (TS28, RNA in situ) PMID:19063725
- Bst1 (bone marrow stromal cell antigen 1): (TS28, immunohistochemistry) PMID:28340569
- Lrrk2 (leucine-rich repeat kinase 2): (TS28, RNA in situ) PMID:20403420
- Abca2 (ATP-binding cassette, sub-family A member 2): (TS28, immunohistochemistry) PMID:22860215
- Satb2 (special AT-rich sequence binding protein 2): (TS28, immunohistochemistry) PMID:29379878; (TS28, immunohistochemistry) PMID:30560934
- Rorb (RAR-related orphan receptor beta): (TS27, RNA in situ) PMID:12966220; (TS28, RNA in situ) PMID:12966220
- Slc17a7 (solute carrier family 17 (sodium-dependent inorganic phosphate cotransporter), member 7): (TS28, immunohistochemistry) PMID:23180766
- Plxna4 (plexin A4): (TS28, RNA in situ) PMID:19063725
- Wfs1 (wolframin ER transmembrane glycoprotein): (TS27, RNA in situ) PMID:24694561; (TS28, RNA in situ) PMID:24694561

Further genes annotated to more specific terms (12):
- Btg3 (BTG anti-proliferation factor 3)
- Cdh8 (cadherin 8)
- Efna5 (ephrin A5)
- Gap43 (growth associated protein 43)
- Lhx2 (LIM homeobox protein 2)
- Omg (oligodendrocyte myelin glycoprotein)
- Plcl2 (phospholipase C-like 2)
- Satb1 (special AT-rich sequence binding protein 1)
- Slc17a6 (solute carrier family 17 (sodium-dependent inorganic phosphate cotransporter), member 6)
- Slc6a4 (solute carrier family 6 (neurotransmitter transporter, serotonin), member 4)
- Tbc1d5 (TBC1 domain family, member 5)
- Tnc (tenascin C)

Structure: primary somatosensory cortex
Identifier: EMAPA:35706
Parent terms: part of somatosensory cortex
Child terms with annotated genes: barrel cortex (18)
